C22orf46
Homo sapiens, miEAA, miRTarBase mature

microRNAs (6):
hsa-miR-6881-3p hsa-miR-877-3p hsa-miR-942-5p hsa-miR-4684-5p hsa-miR-181c-3p hsa-miR-520f-5p
